CMSS1 (Homo sapiens): relations recorded in MSigDB transcription factor motif sets

CMSS1 has its expression controlled by ATF2; ATF3; ATF4; CEBPA; CREB1; E4F1; JUN.